# ZBED4 (zinc finger BED-type containing 4)

Organism: Homo sapiens
Source: ChEA3 tissue library, hematopoietic
Content: genes co-expressed with the factor in samples of this tissue

Co-expressed genes (300):
TMED10P2 AC090283.3 SMIM11P1 TTR RP11-524C21.1 AHCYP3 CTD-2323K18.2 RP11-213G2.5 PGBD4P4 CKS1BP7 RPL7AP26 RP11-465I4.3 RP11-89K10.2 TOP3BP1 IFIT1P1 ARF1P3 BLTP2 RAB43P1 INS PPP6R1 AC007000.10 IGHV3-71 ZBTB12 TNRC18 NOP9
GPR75 HNRNPUL1 KCNAB2 RP11-146F11.4 SREBF2 DOCK2 U2AF2 CAD GANAB KYNUP1 COX5BP7 NPIPA2 UPF1 AKT1 PTBP1 EEF2 FCF1P8 SART1 EIF4G2 MTA1 MAZ CCAR2 HNRNPL SPN NUP210
FBXL19 SF1 RCC2 PRPF19 NRROS KHSRP UQCRFS1P3 PRRC2A GRAMD4 TRIM28 PIEZO1 VN1R83P CHD3 ILF3 HNRNPA1P36 RPL7P17 WDR82 ZNF768 HNRNPA0 PPAN-P2RY11 MLC1 RPL22 HNRNPK SRRT ATXN2L
EIF4G1 BTBD6 ARHGEF2 CICP16 GNB1 ZNF598 ROM1 FASN LRP5 MSN RP11-428G5.4 WDR5 EIF4H C12orf56 RPL7L1P13 SMIM18 UBTF RUNX1 HCFC1 KMT2D RPL6 TELO2 CHPF2 NEURL4 IL18R1
ACIN1 RP11-77O7.1 RALY HNRNPUL2-BSCL2 CALR SRSF1 DGKZ NIFKP9 ARHGDIA YWHAG ACTG1 ANAPC2 PRR12 GNA15 ZNF219 EWSR1 APH1A POLR2A CICP14 TBC1D9B LMNB2 MACROH2A1 TPT1 PLXND1 SRRM2
P2RY8 KDM5C SENP3 INTS1 RPS8 GRK2 LMNB1 SEC61A1 SBF1 RP1-290I10.2 NPHP4 HNRNPUL2 KHDRBS1 ST3GAL4 PHRF1 FAM78A SCRIB PKN1 CAPRIN1 SF3A2 MTA2 TRAF7 HMGN2P11 DGCR8 KIF16B
CSNK1G2 ERF ATP2A2 INPPL1 NOTCH1 RPS12 SUN2 ESYT2 EEF1G NELFB RAI1 ZNF629 SPNS2 NUMA1 HNRNPM MAML1 TDG MBOAT7 ANKRD34A HYOU1 LSM14B TMEM164 CHST11 DHCR24 BAHCC1
CTC-281F24.5 TUBB RPS24 RPS2P5 CANX CLCN7 RPL10A RPL7A ESYT1 RP3-431A14.4 DPRXP3 RPS4X SNRNP70 ITM2C RPL26 RPL11 ZMIZ1 ZNF664 HNRNPA2B1 LRCH4 CHRNB2 ATXN7L3 CHD4 FBRSL1 ACTR2
DDX39B CDCA4P1 CIC PSMD3 NMD3P2 FABP5P4 RAF1P1 EIF4A1 RPL4 KDM3B SRCAP MYH9 CAPN15 CLSTN1 TMEM102 TPM3 CPXM1 NUCLEOLIN SMARCD1 MTOR TMEM259 KBTBD2 GORASP2 RP4-816N1.8 FUS
DDX54 PRKDC HUWE1 PTX4 TDGP1 HPS6 DCAF15 CTD-2054H24.1 SLC7A1 ZC3H7B CHERP RAB35 CBFA2T3 IGHV1OR15-1 RP11-294C11.4 USP19 EIF5A DNAAF19 GRIK5 CNOT3 FBRS NCOR2 HDGF PTTG1IP SURF4
SEC16A CLUH KLF16 SND1 DHX37 YBX1 FAM168B PBX2 XBP1 SMIM17 RP11-488L18.4 CPSF7 RP11-958N24.1 PRSS57 ACTN4 RAB5C RAB44 PCNX3 CEP131 LCP1 DHX9 LRFN4 LENG8 ATP13A1 PRPF8
TLN1 CCDC188 AC000078.5 FADS2 LRRC59 BTBD2 MYO1G DYNC1H1 PRRC2B OSBPL5 DAZAP1 SYNGAP1 HNRNPA3 TTLL12 MRM1 IDH2 RPL12 NOP53 FKBP4 RP11-1212A22.1 OR7M1P CHTF8 MROH6 SLC38A10 ZNF316
